Organism: Canis lupus familiaris
Source: Gene Ontology annotations
Aspect: cellular component
Evidence codes: IBA biological aspect of ancestor; IEA electronic annotation

Genes annotated directly (7):
- DNAH3: part of, IBA
- DNAH2: part of, IEA
- DNAH1: part of, IEA
- DNAH12: part of, IBA
- DNAH7: part of, IBA; IEA
- A0A8I3MY17: part of, IEA
- DNAI3: part of, IBA; IEA

GO term: inner dynein arm
Inner arm structure present on the outer doublet microtubules of ciliary and flagellar axonemes. The structure of inner dynein arms is complex and may vary within the axoneme. Inner dynein arms are heteromeric, comprising 8 different heavy chains and various subunits. Inner and outer dynein arms have different functions in the generation of microtubule-based motility.
Identifier: GO:0036156
Synonyms: inner dynein arm complex
Parent terms: is a axonemal dynein complex
